# Triose phosphate-isomerase deficiency

Organism: Homo sapiens
Source: Enrichr library Rare Diseases AutoRIF Gene Lists
Set type: genes associated with a disease
Resource: https://amp.pharm.mssm.edu/geneshot/

Genes (34):
TAT, ROCK1, PRKN, TYR, CA2, LDHB, TBP, ADA, FASN, DTNB, ATN1, ENO2, TPI1, MALL, FST, PARK7, RHO, MPG, GPT2, VDR, TG, PRX, COL6A1, GPI, IDH1,
G6PD, GAPDH, PPIA, PGK1, BPGM, OLAH, CD4, PGM1, KY
